# NURF complex (GO:0016589)

Organism: Mus musculus
Source: miEAA, GO Annotations indirect mature

microRNAs (16):
mmu-miR-1192, mmu-miR-124-3p, mmu-miR-136-5p, mmu-miR-149-5p, mmu-miR-181a-5p, mmu-miR-3473d, mmu-miR-34b-5p, mmu-miR-3967, mmu-miR-495-3p, mmu-miR-5113, mmu-miR-5121, mmu-miR-674-5p, mmu-miR-686, mmu-miR-758-3p, mmu-miR-9-5p, mmu-miR-99a-5p
